Organism: Bos taurus
Source: Gene Ontology annotations
Aspect: biological process
Evidence codes: IBA biological aspect of ancestor; IEA electronic annotation; ISS sequence or structural similarity

Genes annotated directly (5):
- SLC6A6 (solute carrier family 6 member 6): involved in, IEA
- SLC6A15 (solute carrier family 6 member 15): involved in, IEA
- SLC6A17 (solute carrier family 6 member 17): involved in, IBA; ISS
- SLC38A2 (solute carrier family 38 member 2): involved in, ISS
- SLC36A1 (solute carrier family 36 member 1): involved in, IEA

Further genes annotated to more specific terms (4):
- SLC36A4 (solute carrier family 36 member 4)
- SLC1A4 (solute carrier family 1 member 4)
- SLC36A2 (solute carrier family 36 member 2)
- SFXN1 (sideroflexin 1)

GO term: alanine transport
The directed movement of alanine, 2-aminopropanoic acid, into, out of or within a cell, or between cells, by means of some agent such as a transporter or pore.
Identifier: GO:0032328
Parent terms: is a neutral amino acid transport; is a carboxylic acid transport; is a nitrogen compound transport
Child terms with annotated genes: L-alanine transport (5)
